Scorpiops pococki: curated Gene Ontology annotations
Source: UniProt-GOA
Evidence codes: EXP inferred from experiment

extracellular region (cellular component, GO:0005576)
- P0DQN5 (Potassium channel toxin alpha-KTX 12 Sp2): located in, EXP PMID:31890149
